MRPL38 (Homo sapiens): relations recorded in curated interaction databases

MRPL38 interacts with ACAD9 (BioGRID) [PMID 32877691]; ANGEL2 (IntAct/BioGRID) [PMID 28514442]; ANLN (IntAct/BioGRID) [PMID 26496610]; ARF6 (IntAct/BioGRID) [PMID 28514442]; ARHGAP9 (IntAct/BioGRID) [PMID 32296183]; ARMC8 (IntAct/BioGRID) [PMID 28514442, 33961781]; ATAD3A (IntAct) [PMID 22453275]; ATAD3B (IntAct) [PMID 22453275]; AUH (BioGRID) [PMID 32877691]; AURKAIP1 (IntAct/BioGRID) [PMID 29568061, 32737313]; BAG3 (IntAct/BioGRID) [PMID 32296183]; BEX2 (IntAct/BioGRID) [PMID 32296183]; BTG3 (IntAct) [PMID 35914814]; BTRC (BioGRID) [PMID 25900982]; C1QBP (BioGRID) [PMID 22904065, 32877691]; CALHM4 (IntAct/BioGRID) [PMID 28514442, 33961781]; CASP14 (BioGRID) [PMID 33961781]; CCDC120 (IntAct/BioGRID) [PMID 32296183]; CCT6B (IntAct/BioGRID) [PMID 28514442, 33961781]; CENATAC (IntAct/BioGRID) [PMID 32296183]; CFTR (IntAct) [PMID 36012204]; CGAS (BioGRID) [PMID 30471916]; CHCHD1 (IntAct) [PMID 32737313]; CHMP1A (BioGRID) [PMID 33961781]; CMAS (BioGRID) [PMID 33961781].
MRPL38 interacts with CRYBG1 (IntAct/BioGRID) [PMID 28514442, 33961781]; CS (BioGRID) [PMID 32877691]; CSNK2A1 (IntAct/BioGRID) [PMID 22113938]; CUEDC1 (IntAct/BioGRID) [PMID 28514442]; DAP3 (IntAct) [PMID 32737313]; DHX33 (BioGRID) [PMID 33961781]; DNM1 (BioGRID) [PMID 33961781]; DOCK8 (BioGRID) [PMID 25416956]; DPF2 (BioGRID) [PMID 28533407]; DSG4 (IntAct/BioGRID) [PMID 28514442, 33961781]; DUSP11 (BioGRID) [PMID 27432908]; DUSP14 (IntAct/BioGRID) [PMID 28514442, 33961781]; ENKD1 (IntAct/BioGRID) [PMID 32296183]; EPS8L2 (BioGRID) [PMID 33961781]; ERCC6 (BioGRID) [PMID 31722399]; ERG28 (IntAct/BioGRID/HPRD) [PMID 16169070]; ESR1 (IntAct/BioGRID) [PMID 31527615]; ESR2 (IntAct/BioGRID) [PMID 25604459, 29509190]; EXD2 (BioGRID) [PMID 32877691]; FAM50A (BioGRID) [PMID 33961781]; FARS2 (IntAct/BioGRID) [PMID 28514442, 33961781]; FASTKD2 (BioGRID) [PMID 32877691]; FLOT1 (BioGRID) [PMID 22939629]; FOXB1 (IntAct/BioGRID) [PMID 25609649]; FOXL1 (IntAct/BioGRID) [PMID 25609649].
MRPL38 interacts with FOXS1 (IntAct/BioGRID) [PMID 25609649]; FUBP1 (BioGRID) [PMID 22939629]; FUCA1 (IntAct/BioGRID) [PMID 27173435]; GADD45GIP1 (IntAct/BioGRID) [PMID 25278503, 28892042, 32296183, 32737313, 33961781]; GATD3 (BioGRID) [PMID 32877691]; GFM1 (IntAct/BioGRID) [PMID 32737313, 32877691]; GOLGA6A (IntAct/BioGRID) [PMID 32296183]; GRSF1 (BioGRID) [PMID 32877691]; GSTK1 (BioGRID) [PMID 33961781]; H1-7 (BioGRID) [PMID 33961781]; HABP4 (BioGRID) [PMID 28695742]; HAUS2 (BioGRID) [PMID 23443559]; HEPHL1 (IntAct/BioGRID) [PMID 28514442, 33961781]; HINT2 (BioGRID) [PMID 32877691]; HNRNPA1 (BioGRID) [PMID 25324306]; HNRNPU (IntAct/BioGRID) [PMID 26496610]; HNRNPUL1 (BioGRID) [PMID 24981860]; HRAS (BioGRID) [PMID 33961781]; HSCB (BioGRID) [PMID 33957083]; HSPB3 (IntAct/BioGRID/HPRD) [PMID 16169070]; HSPD1 (IntAct/BioGRID) [PMID 29568061]; ILF2 (BioGRID) [PMID 22939629]; ILF3 (BioGRID) [PMID 22939629]; JUN (IntAct) [PMID 25609649]; KDM3B (IntAct/BioGRID) [PMID 28514442, 33961781].
MRPL38 interacts with KIF14 (BioGRID) [PMID 31586073]; KLF15 (IntAct/BioGRID) [PMID 35140242]; KPRP (IntAct/BioGRID) [PMID 28514442, 33961781]; KRAS (BioGRID) [PMID 33961781]; LARP7 (BioGRID) [PMID 26725010, 29845934]; LIN28A (BioGRID) [PMID 33961781]; LONRF1 (IntAct/BioGRID) [PMID 32296183]; LPP (IntAct/BioGRID) [PMID 28514442, 33961781]; LRPPRC (BioGRID) [PMID 32877691]; LRRC15 (IntAct/BioGRID) [PMID 28514442, 33961781]; LRRK2 (IntAct) [PMID 31046837]; LYG2 (IntAct/BioGRID) [PMID 28514442, 33961781]; MAEA (IntAct/BioGRID) [PMID 28514442, 33961781]; MAK (IntAct/BioGRID) [PMID 32707033]; MALAT1 (BioGRID) [PMID 28973437]; MALSU1 (IntAct/BioGRID) [PMID 28892042, 33961781]; MAST1 (IntAct/BioGRID) [PMID 32707033]; MCUB (BioGRID) [PMID 32877691]; MDH2 (BioGRID) [PMID 32877691]; METTL15 (BioGRID) [PMID 32877691, 33961781]; METTL17 (BioGRID) [PMID 32877691]; MGST3 (IntAct) [PMID 29568061]; MID1IP1 (IntAct/BioGRID) [PMID 28514442, 33961781]; MIEF1 (IntAct) [PMID 28892042]; MKRN3 (IntAct/BioGRID) [PMID 32296183].
MRPL38 interacts with MPV17 (BioGRID) [PMID 22939629]; MRM1 (BioGRID) [PMID 29568061]; MRPL1 (IntAct/BioGRID) [PMID 26496610]; MRPL10 (IntAct/BioGRID) [PMID 25278503, 28514442, 28892042, 32737313, 33961781]; MRPL11 (IntAct/BioGRID) [PMID 22939629, 25278503, 28892042, 32737313, 32877691]; MRPL12 (IntAct/BioGRID) [PMID 28514442, 32737313, 33961781]; MRPL13 (IntAct/BioGRID) [PMID 22939629, 24981860, 25278503, 28892042, 32737313, 33961781]; MRPL14 (IntAct/BioGRID) [PMID 22939629, 25278503, 28892042, 32737313]; MRPL15 (IntAct/BioGRID) [PMID 22939629, 24981860, 25278503, 26344197, 28892042, 32737313]; MRPL16 (IntAct/BioGRID) [PMID 22939629, 25278503, 28892042, 32737313]; MRPL17 (IntAct/BioGRID) [PMID 24981860, 25278503, 28892042, 32737313]; MRPL18 (IntAct/BioGRID) [PMID 24981860, 25278503, 28514442, 28892042, 32296183, 33961781]; MRPL19 (IntAct/BioGRID) [PMID 22939629, 24981860, 25278503, 28892042, 32737313]; MRPL2 (IntAct/BioGRID) [PMID 25278503, 28892042, 32737313, 33961781]; MRPL20 (IntAct/BioGRID) [PMID 24981860, 25278503, 28892042, 32737313]; MRPL21 (IntAct/BioGRID) [PMID 22939629, 24981860, 25278503, 28892042, 32737313]; MRPL22 (IntAct) [PMID 25278503, 28892042]; MRPL23 (IntAct/BioGRID) [PMID 25278503, 28892042, 32737313, 33961781]; MRPL24 (IntAct/BioGRID) [PMID 25278503, 26344197, 28892042, 32737313]; MRPL27 (IntAct/BioGRID) [PMID 24981860, 25278503, 28892042, 32737313, 33961781]; MRPL28 (IntAct/BioGRID) [PMID 24981860, 25278503, 26186194, 26344197, 28514442, 28892042 and 2 more]; MRPL3 (IntAct/BioGRID) [PMID 24981860, 25278503, 26344197, 28892042, 32737313]; MRPL30 (IntAct/BioGRID) [PMID 25278503, 28892042, 32737313, 33961781]; MRPL32 (IntAct/BioGRID) [PMID 22939629, 25278503, 28892042, 32737313]; MRPL33 (IntAct) [PMID 25278503, 28892042, 32737313].
MRPL38 interacts with MRPL34 (IntAct) [PMID 25278503, 28892042, 32737313]; MRPL35 (IntAct/BioGRID) [PMID 25278503, 28514442, 28892042, 32737313, 33961781]; MRPL36 (IntAct) [PMID 25278503, 28892042, 32737313]; MRPL37 (IntAct/BioGRID) [PMID 22939629, 25278503, 26186194, 28514442, 28892042, 32737313 and 1 more]; MRPL39 (IntAct/BioGRID) [PMID 22939629, 24981860, 25278503, 26186194, 28514442, 28892042 and 2 more]; MRPL4 (IntAct/BioGRID) [PMID 24981860, 25278503, 26186194, 26344197, 28514442, 28892042 and 2 more]; MRPL40 (IntAct/BioGRID) [PMID 22939629, 25278503, 28892042, 32737313]; MRPL41 (IntAct/BioGRID) [PMID 25278503, 28514442, 28892042, 32737313, 33961781]; MRPL42 (IntAct/BioGRID) [PMID 25278503, 28514442, 28892042, 32737313, 33961781]; MRPL43 (IntAct/BioGRID) [PMID 24981860, 25278503, 28892042, 32737313]; MRPL44 (IntAct/BioGRID) [PMID 22939629, 24981860, 25278503, 28892042, 32737313]; MRPL45 (IntAct/BioGRID) [PMID 22939629, 24981860, 25278503, 28892042, 32737313]; MRPL46 (IntAct/BioGRID) [PMID 25278503, 28892042, 32737313, 33961781]; MRPL47 (IntAct/BioGRID) [PMID 25278503, 26186194, 26344197, 28514442, 28892042, 32737313 and 1 more]; MRPL48 (IntAct) [PMID 25278503, 28892042, 32737313]; MRPL49 (IntAct/BioGRID) [PMID 22939629, 24981860, 25278503, 28892042, 32737313]; MRPL50 (IntAct/BioGRID) [PMID 22939629, 25278503, 26496610, 28514442, 28892042, 32737313 and 1 more]; MRPL51 (IntAct/BioGRID) [PMID 22939629, 25278503, 28892042, 32737313, 33961781]; MRPL52 (IntAct/BioGRID) [PMID 22939629, 25278503, 28892042, 30021884, 33961781]; MRPL53 (IntAct/BioGRID) [PMID 25278503, 28892042, 32737313, 33961781]; MRPL54 (IntAct) [PMID 28892042, 32737313]; MRPL55 (IntAct) [PMID 28892042, 32737313]; MRPL57 (IntAct/BioGRID) [PMID 22939629, 25278503, 28892042, 32737313]; MRPL58 (IntAct/BioGRID) [PMID 25278503, 28892042, 32737313, 32877691]; MRPL9 (IntAct/BioGRID) [PMID 22939629, 25278503, 26344197, 26496610, 28892042, 32737313].
MRPL38 interacts with MRPS10 (IntAct) [PMID 32737313]; MRPS11 (IntAct) [PMID 32737313]; MRPS12 (IntAct/BioGRID) [PMID 32737313, 32877691]; MRPS14 (IntAct) [PMID 32737313]; MRPS15 (IntAct) [PMID 32737313]; MRPS16 (IntAct) [PMID 32737313]; MRPS17 (IntAct) [PMID 32737313]; MRPS18A (IntAct/BioGRID) [PMID 24981860, 25278503, 28892042, 32737313, 33961781]; MRPS18B (IntAct) [PMID 32737313]; MRPS18C (IntAct) [PMID 32737313]; MRPS2 (IntAct) [PMID 32737313]; MRPS21 (IntAct) [PMID 32737313]; MRPS22 (IntAct) [PMID 32737313]; MRPS23 (IntAct) [PMID 32737313]; MRPS24 (IntAct) [PMID 32737313]; MRPS25 (IntAct) [PMID 32737313]; MRPS26 (IntAct/BioGRID) [PMID 32737313, 32877691]; MRPS27 (IntAct) [PMID 32737313]; MRPS28 (IntAct) [PMID 32737313]; MRPS30 (IntAct/BioGRID) [PMID 25278503, 26186194, 28514442, 28892042, 32737313, 33961781]; MRPS31 (IntAct) [PMID 32737313]; MRPS33 (IntAct) [PMID 32737313]; MRPS34 (IntAct) [PMID 32737313]; MRPS35 (IntAct) [PMID 32737313]; MRPS5 (IntAct) [PMID 32737313].
MRPL38 interacts with MRPS6 (IntAct) [PMID 32737313]; MRPS7 (IntAct) [PMID 32737313]; MRPS9 (IntAct/BioGRID) [PMID 22939629, 32737313]; MRRF (BioGRID) [PMID 32877691]; MTERF3 (BioGRID) [PMID 32877691]; MTG1 (BioGRID) [PMID 32877691]; MTG2 (BioGRID) [PMID 32877691]; MTIF2 (BioGRID) [PMID 32877691]; MTIF3 (BioGRID) [PMID 32877691]; MTMR4 (IntAct/BioGRID) [PMID 28514442]; MTNAP1 (BioGRID) [PMID 32877691]; MTRES1 (BioGRID) [PMID 32877691]; MTRF1 (BioGRID) [PMID 32877691]; MTRF1L (BioGRID) [PMID 32877691]; MTRFR (BioGRID) [PMID 32877691]; MYCN (BioGRID) [PMID 35013218]; MYOZ3 (IntAct/BioGRID) [PMID 32296183]; NCCRP1 (IntAct/BioGRID) [PMID 28514442]; NCOR2 (BioGRID) [PMID 33961781]; NDUFAB1 (IntAct) [PMID 28892042]; NDUFAF5 (IntAct/BioGRID) [PMID 28514442, 33961781]; NEU2 (IntAct/BioGRID) [PMID 28514442]; NGRN (BioGRID) [PMID 32877691]; NHP2 (BioGRID) [PMID 24981860]; NIN (BioGRID) [PMID 33961781].
MRPL38 interacts with NPM1 (BioGRID) [PMID 23402259]; NTRK1 (BioGRID) [PMID 25921289]; NUAK1 (IntAct/BioGRID) [PMID 32707033]; OGDH (BioGRID) [PMID 22939629]; OTULIN (BioGRID) [PMID 36398858]; PADI3 (IntAct/BioGRID) [PMID 28514442, 33961781]; PAK3 (BioGRID) [PMID 33961781]; PDK1 (IntAct/BioGRID) [PMID 29568061]; PIK3CA (IntAct) [PMID 34591642]; PLCB3 (BioGRID) [PMID 33961781]; PLEKHA4 (BioGRID) [PMID 31091453]; PMPCA (BioGRID) [PMID 32877691]; PMPCB (BioGRID) [PMID 32877691]; PPP1R18 (IntAct/BioGRID) [PMID 32296183]; PRIM1 (IntAct/HPRD) [PMID 16169070]; PRKCI (IntAct/BioGRID) [PMID 31980649]; PRKCZ (BioGRID) [PMID 29491746]; PRKN (BioGRID) [PMID 35256949]; PRMT6 (IntAct/BioGRID) [PMID 23455924, 28514442, 33961781]; PRNP (BioGRID) [PMID 36543142]; PRPF40A (BioGRID) [PMID 26344197]; PRR11 (BioGRID) [PMID 26186194]; PRRC2A (BioGRID) [PMID 29395067]; PTCD3 (IntAct) [PMID 32737313]; PUF60 (BioGRID) [PMID 33961781].
MRPL38 interacts with RALY (IntAct/BioGRID) [PMID 32296183]; RANBP10 (IntAct/BioGRID) [PMID 28514442, 33961781]; RARA (BioGRID) [PMID 23402259]; RBMS2 (BioGRID) [PMID 33961781]; RHOG (BioGRID) [PMID 31871319]; RIOK1 (BioGRID) [PMID 21081503]; RNASE7 (IntAct/BioGRID) [PMID 28514442, 33961781]; RPL10 (IntAct/BioGRID) [PMID 26496610, 33961781]; RPL13 (IntAct/BioGRID) [PMID 26186194, 28514442, 30021884]; RPL17 (BioGRID) [PMID 33961781]; RPL19 (BioGRID) [PMID 33961781]; RPL27A (BioGRID) [PMID 33961781]; RPL37 (BioGRID) [PMID 33961781]; RPL6 (IntAct/BioGRID) [PMID 26186194, 28514442, 33961781]; RPS8 (IntAct/BioGRID) [PMID 26186194, 28514442, 33961781]; RPUSD4 (BioGRID) [PMID 32877691]; S100A3 (IntAct/BioGRID) [PMID 28514442, 33961781]; S100A7 (IntAct/BioGRID) [PMID 28514442, 33961781]; SERBP1 (BioGRID) [PMID 28695742]; SERPINB3 (IntAct/BioGRID) [PMID 28514442, 33961781]; SERPINB4 (IntAct/BioGRID) [PMID 28514442, 33961781]; SERPINB5 (BioGRID) [PMID 33961781]; SIRT4 (IntAct) [PMID 25525879]; SLIRP (BioGRID) [PMID 32877691]; SNRNP70 (BioGRID) [PMID 29802200].
MRPL38 interacts with SPTB (IntAct/BioGRID) [PMID 28514442, 33961781]; SQSTM1 (IntAct/BioGRID) [PMID 20562859, 33545068]; SRSF10 (BioGRID) [PMID 24981860]; SRSF3 (BioGRID) [PMID 33961781]; SRSF5 (BioGRID) [PMID 33961781]; SSBP1 (IntAct/BioGRID) [PMID 22453275, 32877691]; TACO1 (BioGRID) [PMID 32877691]; TBRG4 (BioGRID) [PMID 32877691]; TFAM (IntAct) [PMID 22453275]; TFAP2C (IntAct) [PMID 24835590]; TGM1 (BioGRID) [PMID 33961781]; TMEM177 (BioGRID) [PMID 22939629]; TMEM70 (BioGRID) [PMID 32877691]; TOMM34 (BioGRID) [PMID 33961781]; TP53 (BioGRID) [PMID 23443559]; TRA2A (BioGRID) [PMID 24981860]; TRA2B (BioGRID) [PMID 24981860]; TRIM67 (BioGRID) [PMID 36215168]; TRMT61B (IntAct/BioGRID) [PMID 29568061]; TRUB2 (BioGRID) [PMID 32877691]; TSEN54 (IntAct/BioGRID) [PMID 32296183]; TSFM (BioGRID) [PMID 32877691]; TSNAX (IntAct/BioGRID) [PMID 26496610]; TSR1 (BioGRID) [PMID 22939629]; TUBGCP4 (IntAct/BioGRID) [PMID 24981860].
MRPL38 interacts with TUFM (BioGRID) [PMID 32877691]; UBE2H (IntAct) [PMID 19549727]; UQCC1 (BioGRID) [PMID 33961781]; VSIG8 (IntAct/BioGRID) [PMID 28514442, 33961781]; VWA8 (BioGRID) [PMID 32877691]; XRN2 (BioGRID) [PMID 29395067]; YBX1 (IntAct/BioGRID) [PMID 22118625, 33961781]; YBX2 (BioGRID) [PMID 33961781]; ZBTB2 (BioGRID) [PMID 33301849]; ZRANB1 (BioGRID) [PMID 35944360].
MRPL38 is in a complex with DAP3 (CORUM) [PMID 14681386]; GADD45GIP1 (IntAct) [PMID 14681455, 25838379, 26789594, 27023846]; KGD4 (CORUM) [PMID 14681386]; LACTB (CORUM) [PMID 14681386]; MRPL1 (IntAct/CORUM) [PMID 14681386, 14681455, 25838379, 26789594, 27023846]; MRPL10 (IntAct/CORUM) [PMID 14681386, 14681455, 25838379, 26789594, 27023846]; MRPL11 (IntAct/CORUM) [PMID 14681386, 14681455, 25838379, 26789594, 27023846]; MRPL12 (IntAct/CORUM) [PMID 14681386, 14681455, 25838379, 26789594, 27023846]; MRPL13 (IntAct/CORUM) [PMID 14681386, 14681455, 25838379, 26789594, 27023846]; MRPL14 (IntAct/CORUM) [PMID 14681386, 14681455, 25838379, 26789594, 27023846]; MRPL15 (IntAct/CORUM) [PMID 14681386, 14681455, 25838379, 26789594, 27023846]; MRPL16 (IntAct/CORUM) [PMID 14681386, 14681455, 25838379, 26789594, 27023846]; MRPL17 (IntAct/CORUM) [PMID 14681386, 14681455, 25838379, 26789594, 27023846]; MRPL18 (IntAct/CORUM) [PMID 14681386, 14681455, 25838379, 26789594, 27023846]; MRPL19 (IntAct/CORUM) [PMID 14681386, 14681455, 25838379, 26789594, 27023846]; MRPL2 (IntAct/CORUM) [PMID 14681386, 14681455, 25838379, 26789594, 27023846]; MRPL20 (IntAct/CORUM) [PMID 14681386, 14681455, 25838379, 26789594, 27023846]; MRPL21 (IntAct/CORUM) [PMID 14681386, 14681455, 25838379, 26789594, 27023846]; MRPL22 (IntAct/CORUM) [PMID 14681386, 14681455, 25838379, 26789594, 27023846]; MRPL23 (IntAct/CORUM) [PMID 14681386, 14681455, 25838379, 26789594, 27023846]; MRPL24 (IntAct/CORUM) [PMID 14681386, 14681455, 25838379, 26789594, 27023846]; MRPL27 (IntAct/CORUM) [PMID 14681386, 14681455, 25838379, 26789594, 27023846]; MRPL28 (IntAct/CORUM) [PMID 14681386, 14681455, 25838379, 26789594, 27023846]; MRPL3 (IntAct/CORUM) [PMID 14681386, 14681455, 25838379, 26789594, 27023846]; MRPL30 (IntAct/CORUM) [PMID 14681386, 14681455, 25838379, 26789594, 27023846].
MRPL38 is in a complex with MRPL32 (IntAct/CORUM) [PMID 14681386, 14681455, 25838379, 26789594, 27023846]; MRPL33 (IntAct/CORUM) [PMID 14681386, 14681455, 25838379, 26789594, 27023846]; MRPL34 (IntAct/CORUM) [PMID 14681386, 14681455, 25838379, 26789594, 27023846]; MRPL35 (IntAct/CORUM) [PMID 14681386, 14681455, 25838379, 26789594, 27023846]; MRPL36 (IntAct/CORUM) [PMID 14681386, 14681455, 25838379, 26789594, 27023846]; MRPL37 (IntAct/CORUM) [PMID 14681386, 14681455, 25838379, 26789594, 27023846]; MRPL39 (IntAct/CORUM) [PMID 14681386, 14681455, 25838379, 26789594, 27023846]; MRPL4 (IntAct/CORUM) [PMID 14681386, 14681455, 25838379, 26789594, 27023846]; MRPL40 (IntAct/CORUM) [PMID 14681386, 14681455, 25838379, 26789594, 27023846]; MRPL41 (IntAct/CORUM) [PMID 14681386, 14681455, 25838379, 26789594, 27023846]; MRPL42 (IntAct/CORUM) [PMID 14681386, 14681455, 25838379, 26789594, 27023846]; MRPL43 (IntAct/CORUM) [PMID 14681386, 14681455, 25838379, 26789594, 27023846]; MRPL44 (IntAct/CORUM) [PMID 14681386, 14681455, 25838379, 26789594, 27023846]; MRPL45 (IntAct/CORUM) [PMID 14681386, 14681455, 25838379, 26789594, 27023846]; MRPL46 (IntAct/CORUM) [PMID 14681386, 14681455, 25838379, 26789594, 27023846]; MRPL47 (IntAct/CORUM) [PMID 14681386, 14681455, 25838379, 26789594, 27023846]; MRPL48 (IntAct/CORUM) [PMID 14681386, 14681455, 25838379, 26789594, 27023846]; MRPL49 (IntAct/CORUM) [PMID 14681386, 14681455, 25838379, 26789594, 27023846]; MRPL50 (IntAct/CORUM) [PMID 14681386, 14681455, 25838379, 26789594, 27023846]; MRPL51 (IntAct/CORUM) [PMID 14681386, 14681455, 25838379, 26789594, 27023846]; MRPL52 (IntAct/CORUM) [PMID 14681386, 14681455, 25838379, 26789594, 27023846]; MRPL53 (IntAct/CORUM) [PMID 14681386, 14681455, 25838379, 26789594, 27023846]; MRPL54 (IntAct/CORUM) [PMID 14681386, 14681455, 25838379, 26789594, 27023846]; MRPL55 (IntAct/CORUM) [PMID 14681386, 14681455, 25838379, 26789594, 27023846]; MRPL57 (IntAct) [PMID 14681455, 25838379, 26789594, 27023846].
MRPL38 is in a complex with MRPL58 (IntAct) [PMID 14681455, 25838379, 26789594, 27023846]; MRPL9 (IntAct/CORUM) [PMID 14681386, 14681455, 25838379, 26789594, 27023846]; MRPS10 (CORUM) [PMID 14681386]; MRPS11 (CORUM) [PMID 14681386]; MRPS12 (CORUM) [PMID 14681386]; MRPS14 (CORUM) [PMID 14681386]; MRPS15 (CORUM) [PMID 14681386]; MRPS16 (CORUM) [PMID 14681386]; MRPS17 (CORUM) [PMID 14681386]; MRPS18A (IntAct/CORUM) [PMID 14681386, 14681455, 25838379, 26789594, 27023846]; MRPS18B (CORUM) [PMID 14681386]; MRPS18C (CORUM) [PMID 14681386]; MRPS2 (CORUM) [PMID 14681386]; MRPS21 (CORUM) [PMID 14681386]; MRPS22 (CORUM) [PMID 14681386]; MRPS23 (CORUM) [PMID 14681386]; MRPS24 (CORUM) [PMID 14681386]; MRPS25 (CORUM) [PMID 14681386]; MRPS26 (CORUM) [PMID 14681386]; MRPS27 (CORUM) [PMID 14681386]; MRPS28 (CORUM) [PMID 14681386]; MRPS30 (IntAct/CORUM) [PMID 14681386, 14681455, 25838379, 26789594, 27023846]; MRPS31 (CORUM) [PMID 14681386]; MRPS33 (CORUM) [PMID 14681386]; MRPS34 (CORUM) [PMID 14681386].
MRPL38 is in a complex with MRPS35 (CORUM) [PMID 14681386]; MRPS5 (CORUM) [PMID 14681386]; MRPS6 (CORUM) [PMID 14681386]; MRPS7 (CORUM) [PMID 14681386]; MRPS9 (CORUM) [PMID 14681386].